# regulation of ribosomal protein gene transcription by RNA polymerase II

Organism: Candida parapsilosis CDC317
Source: Gene Ontology annotations
Aspect: biological process
Evidence codes: IEA electronic annotation

Any process that modulates the frequency, rate or extent of the synthesis of RNA from ribosomal protein genes mediated by RNA polymerase II.

Genes annotated directly (2):
- IFH1 (Ifh1p): acts upstream of or within, IEA
- FHL1 (Fhl1p): acts upstream of or within, IEA

Identifier: GO:0060962
Synonyms: regulation of ribosomal protein gene transcription from RNA polymerase II promoter
Parent terms: is a regulation of transcription by RNA polymerase II
